Organism: Macaca mulatta
Source: Gene Ontology annotations
Aspect: biological process
Evidence codes: IEA electronic annotation

Genes annotated directly (1):
- TGFBR2 (transforming growth factor beta receptor 2): involved in, IEA

GO term: inferior endocardial cushion morphogenesis
The developmental process by which an inferior endocardial cushion is generated and organized.
Identifier: GO:1905317
Synonyms: ventral endocardial cushion morphogenesis
Parent terms: is a endocardial cushion morphogenesis
